# PMC4580625-pone.0138726.s006.xlsx-Immune Molecular modules-ERBB2 Mod ERBB2

Organism: Homo sapiens
Source: Enrichr library Rummagene kinases
Set type: gene sets mined from supplementary tables of open-access papers
Resource: https://rummagene.com/

Genes (99):
- GFOD1 (Gfo/Idh/MocA-like oxidoreductase domain containing 1)
- RAMP1 (receptor activity modifying protein 1)
- TRPV3 (transient receptor potential cation channel subfamily V member 3)
- AKR1C3 (aldo-keto reductase family 1 member C3)
- PCDH1 (protocadherin 1)
- GK5 (glycerol kinase 5)
- LRRC43 (leucine rich repeat containing 43)
- CERCAM (cerebral endothelial cell adhesion molecule)
- PYHIN1 (pyrin and HIN domain family member 1)
- RHOBTB3 (Rho related BTB domain containing 3)
- NMUR1 (neuromedin U receptor 1)
- AXIN1 (axin 1)
- B3GNT7 (UDP-GlcNAc:betaGal beta-1,3-N-acetylglucosaminyltransferase 7)
- ARVCF (ARVCF delta catenin family member)
- PIF1 (PIF1 5'-to-3' DNA helicase)
- ABHD17A (abhydrolase domain containing 17A, depalmitoylase)
- IL2RB (interleukin 2 receptor subunit beta)
- SLFN13 (schlafen family member 13)
- CLIC3 (CLIC family member 3)
- PAFAH2 (platelet activating factor acetylhydrolase 2)
- SLFN11 (schlafen family member 11)
- MVD (mevalonate diphosphate decarboxylase)
- GZMB (granzyme B)
- MLC1 (modulator of VRAC current 1)
- PDGFD (platelet derived growth factor D)
- KLRC1 (killer cell lectin like receptor C1)
- NCALD (neurocalcin delta)
- PTGDR (prostaglandin D2 receptor)
- MIB2 (MIB E3 ubiquitin protein ligase 2)
- RASSF1 (Ras association domain family member 1)
- CHST2 (carbohydrate sulfotransferase 2)
- ARHGEF12 (Rho guanine nucleotide exchange factor 12)
- CRIM1 (cysteine rich transmembrane BMP regulator 1)
- TBX21 (T-box transcription factor 21)
- CAPN15 (calpain 15)
- MNDA (myeloid cell nuclear differentiation antigen)
- AKR1C1 (aldo-keto reductase family 1 member C1)
- SSX2IP (SSX family member 2 interacting protein)
- GNPTAB (N-acetylglucosamine-1-phosphate transferase subunits alpha and beta)
- TSPOAP1 (TSPO associated protein 1)
- COLQ (collagen like tail subunit of asymmetric acetylcholinesterase)
- RAB27B (RAB27B, member RAS oncogene family)
- AKR1C4 (aldo-keto reductase family 1 member C4)
- B4GALT6 (beta-1,4-galactosyltransferase 6)
- TBC1D31 (TBC1 domain family member 31)
- TFDP2 (transcription factor Dp-2)
- VANGL1 (VANGL planar cell polarity protein 1)
- POFUT4 (protein O-fucosyltransferase 4)
- SGSM1 (small G protein signaling modulator 1)
- AKR1C2 (aldo-keto reductase family 1 member C2)
- LCN12 (lipocalin 12)
- KLRC4 (killer cell lectin like receptor C4)
- CD247 (CD247 molecule)
- ELOVL6 (ELOVL fatty acid elongase 6)
- PDGFRB (platelet derived growth factor receptor beta)
- NCAM1 (neural cell adhesion molecule 1)
- SPON2 (spondin 2)
- PPM1L (protein phosphatase, Mg2+/Mn2+ dependent 1L)
- AUTS2 (activator of transcription and developmental regulator AUTS2)
- PODN (podocan)
- MATK (megakaryocyte-associated tyrosine kinase)
- RTKN (rhotekin)
- SH2D1B (SH2 domain containing 1B)
- ADAMTS1 (ADAM metallopeptidase with thrombospondin type 1 motif 1)
- KLRD1 (killer cell lectin like receptor D1)
- SH2D2A (SH2 domain containing 2A)
- ERMP1 (endoplasmic reticulum metallopeptidase 1)
- PRSS23 (serine protease 23)
- ADGRG1 (adhesion G protein-coupled receptor G1)
- NCR1 (natural cytotoxicity triggering receptor 1)
- GZMH (granzyme H)
- ENPP5 (ectonucleotide pyrophosphatase/phosphodiesterase family member 5)
- AKAP5 (A-kinase anchoring protein 5)
- CHST12 (carbohydrate sulfotransferase 12)
- FAT4 (FAT atypical cadherin 4)
- BNC2 (basonuclin zinc finger protein 2)
- ADGRG5 (adhesion G protein-coupled receptor G5)
- FASLG (Fas ligand)
- CARMIL3 (capping protein regulator and myosin 1 linker 3)
- YPEL1 (yippee like 1)
- NUDT10 (nudix hydrolase 10)
- AJM1 (apical junction component 1 homolog)
- OSBPL5 (oxysterol binding protein like 5)
- TOGARAM2 (TOG array regulator of axonemal microtubules 2)
- DTHD1 (death domain containing 1)
- PRF1 (perforin 1)
- LLGL2 (LLGL scribble cell polarity complex component 2)
- LIM2 (lens intrinsic membrane protein 2)
- S1PR5 (sphingosine-1-phosphate receptor 5)
- NUDT11 (nudix hydrolase 11)
- KCTD10 (potassium channel tetramerization domain containing 10)
- TTC38 (tetratricopeptide repeat domain 38)
- KIFC3 (kinesin family member C3)
- FEZ1 (fasciculation and elongation protein zeta 1)
- ERBB2 (erb-b2 receptor tyrosine kinase 2)
- ST8SIA6 (ST8 alpha-N-acetyl-neuraminide alpha-2,8-sialyltransferase 6)
- CEP78 (centrosomal protein 78)
- PHLDB2 (pleckstrin homology like domain family B member 2)
- MMP23B (matrix metallopeptidase 23B)

Study: PMC4580625
